NEUROG2 (neurogenin 2)
Homo sapiens, ChEA3 tissue library, upper GI

Content: genes co-expressed with the factor in samples of this tissue

Co-expressed genes (300):
OR11H5P, ZNF877P, AC008746.9, RP11-340I6.5, RP11-492O8.1, DUX4L12, RP11-536C10.21, PRAMEF6, OR52K2, RPSAP33, U82671.8, RP1-140K8.3, RP13-266I11.1, RP11-552J9.12, OR10R3P, VN2R1P, AL590763.5, KRT18P46, SOD1P1, OR11H1, RP11-25P11.2, RP11-474C8.3, RP11-386B13.1, OR2A2, CTC-461H2.3,
DGAT2L6, AC010240.3, CHCT1, LIN28AP2, CSN1S1, SUMO2P18, RPL34P3, SOX14, HMGB3P19, ZFAND6P1, RP11-616K6.1, EI24P4, TMEM14DP, NUDT19P4, MED15P6, RP11-589M4.2, OR7D1P, RP11-216M21.4, ZNRF4, SLC16A14P1, RP11-336N8.1, OR10K2, FYTTD1P1, HNRNPCP10, MGAT2P1,
CTD-2287O16.3, RP11-60C6.3, IMMP1LP3, RP6-186E3.1, SPMAP1, GPR32P1, EEF1B2P5, UBE2V2P1, THUMPD1P1, UQCRHP3, RP11-100N3.2, LL0XNC01-16G2.1, RPS26P49, RP11-1072C15.7, PRSS46P, NAMPTP2, RP6-166C19.22, RPL9P33, RP11-77P16.1, RPS17P15, RP11-143N13.3, RP11-813P10.2, COX5BP2, CTD-2313N18.8, RP11-361M10.4,
AC025750.7, GNAI2P2, RP11-609L23.2, PGAM1P13, HAO1, RP11-497J7.1, IL4, IGBP1P5, KB-1090H4.2, RPL13AP, OR9G3P, XXBAC-BPGBPG34I8.2, CST2, RPF2P2, MRPS18BP2, AC006326.3, TUBB4BP2, RP11-142L4.2, OR52N4, RP13-577H12.3, KRT8P43, RP11-486M3.2, RP1-127B20.4, EIF4BP1, KRT18P8,
SPDYE14, EIF4E2P2, RP11-64C12.7, YBX1P9, CTD-2210A23.1, ZNHIT1P1, VN1R96P, AC016772.4, RPL36P20, KB-288A10.19, USP17L6P, RNF6P1, SLC45A2, MTND4LP26, KIR2DS4, FRG2JP, IPPKP1, LPCAT2BP, NPM1P42, EIF3LP3, AC004129.7, CTD-2224J9.8, RP11-115A15.4, CTBP2P5, RP11-174C7.1,
AC004899.3, USP17L18, RP11-66N5.2, RP11-93H10.1, KRT18P16, TRIM60P15, RPL23AP26, AC010655.1, SLAMF1, RP11-115D7.3, PDLIM1P3, FCER2, RP11-764I5.1, Z84721.4, CDRT15P5, TLR12P, NF1P6, RPS26P56, RPS10P27, OR1F12P, RP11-21G20.4, NEFMP1, CALM1P2, RP11-561N12.2, IGBP1P4,
TMPOP1, RP6-22P16.1, MGAT2P2, RP11-363H12.1, RFPL4B, MARK2P15, RP11-127H13.1, YBX2P1, SNRPGP20, RP11-466G12.2, OR5H7P, RP11-586E1.1, RP11-435O11.5, SSX9P, HSPA8P17, NPM1P12, RP3-358H7.1, RP11-350E12.6, RP11-75A9.1, RPS24P14, RP11-681L4.2, RP13-313G19.2, OR4F7P, HEATR9, SLC25A51P2,
GVINP2, RP11-210H10__A.1, RPS2P41, POU5F1P3, RPL35AP23, DUX4L33, XKR3, AC009963.4, RP11-593F5.1, RP11-536P16.4, DUX4L16, HLA-DPA2, RP11-347C12.9, RP4-668E10.3, RPSAP67, OR7E161P, NLRP9P1, RP11-44N17.1, RP11-677O4.4, FABP5P6, PRAMEF26, RP11-18M17.1, RP6-43L17.1, RP11-521P1.1, CTD-2102P23.1,
BOLA2P1, RP11-802H3.1, TERF1P3, HMGB1P32, RAC1P8, RP11-123C5.5, RPL23AP31, ZNF541, RP11-66B24.3, MARK2P14, RP11-690D19.4, AC092580.2, OR5G4P, NPS, TRAV1-1, RP13-977E11.1, RP5-998N21.3, PNLIP, ZNF971P, RP11-507K13.6, RP11-737G21.1, RP11-536P16.8, RP11-571E6.4, OR8J2, IGLV3-12,
RP11-111G20.3, RPL39P26, OR5AZ1P, GOLGA6L6, HNRNPKP5, KRT8P2, NKX2-5, RP11-472F14.4, AF238380.8, DYTN, HAS1, CTD-3030D20.1, MTND6P25, RP11-204M4.1, RP11-505P4.5, RP11-137L10.5, CTD-2146O16.1, OR5H3P, AC005588.2, NDUFS5P5, MTND2P30, CTD-2538G9.3, OR4C50P, CCDC34P1, NTF6B,
RP11-119F7.6, RP11-74D7.1, RP11-415I12.1, GSX1, FABP5P13, IGLV3-2, DSTNP4, RP5-905H7.10, TET1P1, ARL2BPP6, RP11-397P13.7, NF1P2, RP11-168P6.2, OR4G2P, RP11-665E10.1, EIF3KP3, RP11-696N14.3, ARL2BPP1, OR7L1P, RP1-261D10.1, HMGN1P7, TATDN2P1, OR5BS1, RP5-1053E7.3, RPL31P33,
MRPL15P1, RP11-222O23.1, RP11-158L12.2, GMFB, RP11-275O4.4, JCHAINP1, SEPTIN7P5, RP11-163O19.10, DRD5P2, FCF1P9, CTD-2206N4.5, AC073465.1, RPL7P52, AC012497.2, RNASE13, RP11-325O24.2, MRM3P1, PGBD4P5, DPPA3P2, OR4F5, AC004941.5, RP11-579D7.8, PPP1R14BP2, SCGB1D4, SLC34A1
